# superior glossopharyngeal ganglion

Organism: Mus musculus
Source: Alliance of Genome Resources curated wild-type expression
Aspect: anatomical structure

Genes expressed here (48):
- Skor1 (SKI family transcriptional corepressor 1): (TS23, RNA in situ) PMID:21267068
- Six4 (sine oculis-related homeobox 4): (TS22, immunohistochemistry) PMID:9551859; (TS21, immunohistochemistry) PMID:9551859; 1 more
- Ednrb (endothelin receptor type B): (TS23, RNA in situ) PMID:21267068
- Zc2hc1a (zinc finger, C2HC-type containing 1A): (TS23, RNA in situ) PMID:21267068
- Plxna4 (plexin A4): (TS24, RNA in situ) PMID:12591607
- Stmn3 (stathmin-like 3): (TS23, RNA in situ) PMID:21267068
- Ntrk1 (neurotrophic tyrosine kinase, receptor, type 1): (TS25, RNA in situ) PMID:2379826
- Rxrg (retinoid X receptor gamma): (TS22, RNA in situ) PMID:9682978
- Fdft1 (farnesyl diphosphate farnesyl transferase 1): (TS23, RNA in situ) PMID:21267068
- Ppp2r1a (protein phosphatase 2, regulatory subunit A, alpha): (TS23, RNA in situ) PMID:21267068
- Atp6v0d1 (ATPase, H+ transporting, lysosomal V0 subunit D1): (TS23, RNA in situ) PMID:21267068
- Prkcd (protein kinase C, delta): (TS23, RNA in situ) PMID:21267068
- Arl5a (ADP-ribosylation factor-like 5A): (TS23, RNA in situ) PMID:21267068
- Tspan17 (tetraspanin 17): (TS23, RNA in situ) PMID:21267068
- St8sia1 (ST8 alpha-N-acetyl-neuraminide alpha-2,8-sialyltransferase 1): (TS23, RNA in situ) PMID:21267068
- Osbpl3 (oxysterol binding protein-like 3): (TS23, RNA in situ) PMID:21267068
- Plxna3 (plexin A3): (TS24, RNA in situ) PMID:11241833
- Map6 (microtubule-associated protein 6): (TS23, RNA in situ) PMID:21267068
- Atp6v1e1 (ATPase, H+ transporting, lysosomal V1 subunit E1): (TS23, RNA in situ) PMID:21267068
- Nav1 (neuron navigator 1): (TS23, RNA in situ) PMID:21267068
- Plekha5 (pleckstrin homology domain containing A5): (TS23, RNA in situ) PMID:21267068
- Ap3m2 (adaptor-related protein complex 3, mu 2 subunit): (TS23, RNA in situ) PMID:21267068
- Ntrk3 (neurotrophic tyrosine kinase, receptor, type 3): (TS19, RNA in situ) PMID:8223273
- Wipi2 (WD repeat domain, phosphoinositide interacting 2): (TS23, RNA in situ) PMID:21267068
- Plp1 (proteolipid protein (myelin) 1): (TS21, immunohistochemistry) PMID:15139298
- Prpf18 (pre-mRNA processing factor 18): (TS23, RNA in situ) PMID:21267068
- Gap43 (growth associated protein 43): (TS21, immunohistochemistry) PMID:12106019; (TS21, RNA in situ) PMID:12106019; 4 more
- Csdc2 (cold shock domain containing C2, RNA binding): (TS23, RNA in situ) PMID:21267068
- Slc16a7 (solute carrier family 16 (monocarboxylic acid transporters), member 7): (TS23, RNA in situ) PMID:21267068
- Ephx1 (epoxide hydrolase 1, microsomal): (TS23, RNA in situ) PMID:21267068
- Sestd1 (SEC14 and spectrin domains 1): (TS23, RNA in situ) PMID:21267068
- Atp6v1c1 (ATPase, H+ transporting, lysosomal V1 subunit C1): (TS23, RNA in situ) PMID:21267068
- St6galnac5 (ST6 (alpha-N-acetyl-neuraminyl-2,3-beta-galactosyl-1,3)-N-acetylgalactosaminide alpha-2,6-sialyltransferase 5): (TS23, RNA in situ) PMID:21267068
- Ppef1 (protein phosphatase with EF hand calcium-binding domain 1): (TS21, RNA in situ) PMID:9215685
- Zfp2 (zinc finger protein 2): (TS23, RNA in situ) PMID:21267068
- Unc5b (unc-5 netrin receptor B): (TS23, RNA in situ) PMID:21267068
- Slc25a38 (solute carrier family 25, member 38): (TS23, RNA in situ) PMID:21267068
- Lmtk3 (lemur tyrosine kinase 3): (TS23, RNA in situ) PMID:21267068
- Trpv2 (transient receptor potential cation channel, subfamily V, member 2): (TS23, RNA in situ) PMID:21267068
- Msmo1 (methylsterol monoxygenase 1): (TS23, RNA in situ) PMID:21267068
- Ret (ret proto-oncogene): (TS22, RNA in situ) PMID:8306871; (TS21, RNA in situ) PMID:8306871
- Fam181b (family with sequence similarity 181, member B): (TS22, RNA in situ) PMID:26407640
- Rfx5 (regulatory factor X, 5 (influences HLA class II expression)): (TS23, RNA in situ) PMID:21267068
- Rlig1 (RNA 5'-phosphate and 3'-OH ligase 1): (TS23, RNA in situ) PMID:21267068
- Tmeff2 (transmembrane protein with EGF-like and two follistatin-like domains 2): (TS23, RNA in situ) PMID:21267068
- Tfap2a (transcription factor AP-2, alpha): (TS19, RNA in situ) PMID:1989904
- Tubb6 (tubulin, beta 6 class V): (TS23, RNA in situ) PMID:21267068
- Adgrg1 (adhesion G protein-coupled receptor G1): (TS23, RNA in situ) PMID:21267068

Identifier: EMAPA:17154
Parent terms: is a glossopharyngeal ganglion
